Gene set: Gamma Delta T Cell Peripheral Blood Human
Species: Homo sapiens
Database: Enrichr library CellMarker 2024
Set type: marker genes of a cell type
Resource: http://bio-bigdata.hrbmu.edu.cn/CellMarker/

Genes (11):
CD3E CD2 GNLY CD7 CD4 CD3D CD5 SLC4A10 NKG7 CD8B CD8A
